# STX17

Organism: Homo sapiens
Source: miEAA, NPInter mature

microRNAs (27):
hsa-miR-212-3p, hsa-miR-200b-3p, hsa-miR-15b-3p, hsa-miR-449a, hsa-miR-34a-3p, hsa-miR-15a-3p, hsa-miR-23a-3p, hsa-miR-130a-3p, hsa-miR-30b-3p, hsa-miR-217-5p, hsa-miR-593-3p, hsa-miR-195-3p, hsa-miR-23c, hsa-miR-500a-3p, hsa-miR-23b-3p, hsa-miR-449b-3p, hsa-miR-497-3p, hsa-miR-34c-3p, hsa-miR-20a-3p, hsa-miR-3130-3p, hsa-miR-200c-3p, hsa-miR-429, hsa-miR-29a-3p, hsa-miR-6838-5p, hsa-miR-16-1-3p,
hsa-miR-18a-3p, hsa-miR-424-3p
